Organism: Danio rerio
Source: FishEnrichr library GO Biological Process GeneRIF Predicted zscore
Set type: genes predicted for the term from their co-expression with genes already linked to it

Genes (104):
- kif11 (kinesin family member 11)
- utp25 (UTP25 small subunit processor component)
- her5 (hairy-related 5)
- aspm (assembly factor for spindle microtubules)
- vox (ventral homeobox)
- elavl1a (ELAV like RNA binding protein 1a)
- foxi1 (forkhead box i1)
- wnt5b (wingless-type MMTV integration site family, member 5b)
- smyd5 (SMYD family member 5)
- rock2a (rho-associated, coiled-coil containing protein kinase 2a)
- dvl2 (dishevelled segment polarity protein 2)
- ezh2 (enhancer of zeste 2 polycomb repressive complex 2 subunit)
- dhx16 (DEAH-box helicase 16)
- pes1 (pescadillo ribosomal biogenesis factor 1)
- pcna (proliferating cell nuclear antigen)
- csad (cysteine sulfinic acid decarboxylase)
- cyp2aa9 (cytochrome P450, family 2, subfamily AA, polypeptide 9)
- slc43a1a (solute carrier family 43 member 1a)
- sall4 (spalt-like transcription factor 4)
- lamb1a (laminin subunit beta 1a)
- heatr1 (HEAT repeat containing 1)
- ccne1 (cyclin E1)
- cdc25b (cell division cycle 25B)
- sass6 (SAS-6 centriolar assembly protein)
- chd8 (chromodomain helicase DNA binding protein 8)
- fbl (fibrillarin rRNA 2'-O-methyltransferase)
- smarca4a (SWI/SNF related BAF chromatin remodeling complex subunit ATPase 4a)
- wee1 (WEE1 G2 checkpoint kinase)
- prps1a (phosphoribosyl pyrophosphate synthetase 1A)
- cxadr (CXADR cell adhesion molecule)
- mthfd1b (methylenetetrahydrofolate dehydrogenase (NADP+ dependent) 1b)
- esco2 (establishment of sister chromatid cohesion N-acetyltransferase 2)
- ddx39ab (DExD-box helicase 39Ab)
- cdt1 (chromatin licensing and DNA replication factor 1)
- foxh1 (forkhead box H1)
- ctsba (cathepsin Ba)
- pip5k1aa (phosphatidylinositol-4-phosphate 5-kinase, type I, alpha, a)
- cyp26a1 (cytochrome P450 family 26 subfamily A member 1)
- rab8a (RAB8A, member RAS oncogene family)
- rac1a (Rac family small GTPase 1a)
- ssrp1a (structure specific recognition protein 1a)
- sox3 (SRY-box transcription factor 3)
- hcfc1a (host cell factor C1a)
- krt8 (keratin 8)
- vclb (vinculin b)
- eif4ebp3l (eukaryotic translation initiation factor 4E binding protein 3, like)
- pard6gb (par-6 family cell polarity regulator gamma b)
- etv4 (ETS variant transcription factor 4)
- ruvbl2 (RuvB-like AAA ATPase 2)
- ttk (ttk protein kinase)
- cad (carbamoyl-phosphate synthetase 2, aspartate transcarbamylase, and dihydroorotase)
- ncaph (non-SMC condensin I complex, subunit H)
- ctcf (CCCTC-binding factor (zinc finger protein))
- amotl2a (angiomotin like 2a)
- slc16a1b (solute carrier family 16 member 1b)
- panx1a (pannexin 1a)
- tdgf1 (teratocarcinoma-derived growth factor 1)
- tp53 (tumor protein p53)
- ccnd1 (cyclin D1)
- sox19a (SRY-box transcription factor 19a)
- nipblb (NIPBL cohesin loading factor b)
- tcf3a (transcription factor 3a)
- uhrf1 (ubiquitin-like with PHD and ring finger domains 1)
- snai1a (snail family zinc finger 1a)
- vrtn (vertebrae development associated)
- dkc1 (dyskerin pseudouridine synthase 1)
- fermt2 (FERM domain containing kindlin 2)
- sfrp1a (secreted frizzled-related protein 1a)
- grhl3 (grainyhead like transcription factor 3)
- ephb4b (eph receptor B4b)
- tbx16 (T-box transcription factor 16)
- fgfr1a (fibroblast growth factor receptor 1a)
- rarab (retinoic acid receptor, alpha b)
- ippk (inositol-pentakisphosphate 2-kinase)
- prpf8 (pre-mRNA processing factor 8)
- smo (smoothened, frizzled class receptor)
- ror2 (receptor tyrosine kinase-like orphan receptor 2)
- plrg1 (pleiotropic regulator 1)
- lama1 (laminin subunit alpha 1)
- apela (apelin receptor early endogenous ligand)
- sae1 (SUMO1 activating enzyme subunit 1)
- chd7 (chromodomain helicase DNA binding protein 7)
- ctnna1 (catenin alpha 1)
- tor1 (torsin family 1)
- gdf3 (growth differentiation factor 3)
- irx7 (iroquois homeobox 7)
- slc2a10 (solute carrier family 2 member 10)
- dtl (denticleless E3 ubiquitin protein ligase adapter)
- ncapd2 (non-SMC condensin I complex, subunit D2)
- pou5f3 (POU domain, class 5, transcription factor 3)
- aurka (aurora kinase A)
- ybx1 (Y box binding protein 1)
- klf17 (KLF transcription factor 17)
- snu13b (SNU13 homolog, small nuclear ribonucleoprotein b (U4/U6.U5))
- akap12b (A-kinase anchoring protein 12b)
- gspt1l (G1 to S phase transition 1, like)
- mych (myelocytomatosis oncogene homolog)
- nusap1 (nucleolar and spindle associated protein 1)
- plxnb2a.1 (plexin b2a, tandem duplicate 1)
- nucleolin (nucleolin multifunctional protein)
- vangl2 (VANGL planar cell polarity protein 2)
- nolc1 (nucleolar and coiled-body phosphoprotein 1)
- brd2a (bromodomain containing 2a)
- itga5 (integrin subunit alpha 5)

Set: protein maturation (GO:0051604)
